Organism: Homo sapiens
Source: Harmonizome dataset HPO Gene-Disease Associations
Set type: phenotype
Association: gene-phenotype associations by mapping disease genes to disease phenotypes
Measurement: association by data aggregation

Genes (9):
AIFM1 COL6A2 DYSF LMNA PLEC RYR1 TCAP TNPO3 TNXB

Set: increased connective tissue
The presence of an abnormally increased amount of connective tissue. (Human Phenotype Ontology, HP_0009025)
Link: http://compbio.charite.de/hpoweb/showterm?id=HP:0009025
